GMP synthase (glutamine-hydrolyzing) activity
Saccharomyces cerevisiae S288C, Gene Ontology annotations

Catalysis of the reaction: ATP + XMP + L-glutamine + H2O = AMP + diphosphate + GMP + L-glutamate + 2H+.

Identifier: GO:0003922
Parent terms: is a carbon-nitrogen ligase activity, with glutamine as amido-N-donor
Child terms with annotated genes: GMP synthase activity (1)
Aspect: molecular function
Evidence codes: IEA electronic annotation; IMP mutant phenotype; ISS sequence or structural similarity; RCA reviewed computational analysis

Genes annotated directly (2):
- GUA1 (GMP synthase (glutamine-hydrolyzing)): enables, IMP PMID:8112582; IEA; ISS; RCA (part of purine nucleotide biosynthetic process; occurs in cytosol; has input water; has input ATP(4-); has input 5'-xanthylate(2-)); 4 more
- SNZ2 (pyridoxine biosynthesis protein SNZ2): enables, ISS PMID:9159529
